Organism: Homo sapiens
Source: Harmonizome dataset DisGeNET Gene-Disease Associations
Set type: disease
Association: gene-disease associations curated from genetic association studies
Measurement: genetic association by data aggregation from genome-wide association and other genetic association studies

Genes (28):
- ACAN (aggrecan)
- ADRB2 (adrenoceptor beta 2)
- AGT (angiotensinogen)
- ANO1 (anoctamin 1)
- ARID3B (AT-rich interaction domain 3B)
- ATRX (ATRX chromatin remodeler)
- CD55 (CD55 molecule (Cromer blood group))
- CD58 (CD58 molecule)
- DAXX (death domain associated protein)
- ERCC2 (ERCC excision repair 2, TFIIH core complex helicase subunit)
- ERCC3 (ERCC excision repair 3, TFIIH core complex helicase subunit)
- GTF2E2 (general transcription factor IIE subunit 2)
- GTF2H5 (general transcription factor IIH subunit 5)
- HPGDS (hematopoietic prostaglandin D synthase)
- IL11 (interleukin 11)
- IL25 (interleukin 25)
- MPLKIP (M-phase specific PLK1 interacting protein)
- MT-CO1 (mitochondrially encoded cytochrome c oxidase I)
- MYDGF (myeloid derived growth factor)
- PPM1K (protein phosphatase, Mg2+/Mn2+ dependent 1K)
- PTGDS (prostaglandin D2 synthase)
- PTGS1 (prostaglandin-endoperoxide synthase 1)
- RNF113A (ring finger protein 113A)
- ROS1 (ROS proto-oncogene 1, receptor tyrosine kinase)
- SDHD (succinate dehydrogenase complex subunit D)
- SLC29A1 (solute carrier family 29 member 1 (Augustine blood group))
- TRIM26 (tripartite motif containing 26)
- TSPYL1 (TSPY like 1)

Gene list: Bronchospasm
Link: https://www.disgenet.org/browser/0/1/0/C0006266
